Organism: Homo sapiens
Source: KEA3, The Kinase Library library
Content: substrates predicted from peptide-array kinase motifs

Predicted substrates (945):
DDX3X, PLEKHA6, SACK1H, AURKC, LPAR1, TKFC, SUN1, LRP2, CD6, EP300, PREX1, ARHGEF26, HLCS, KCNJ1, DDX20, GRM7, PHACTR2, PRRC2C, H2AC20, PPP2R5A, POLR1G, DAPK1, RIC3, OTUD4, CREBZF,
SPATS2L, RASGRP1, PYGO2, STK24, NDUFS4, LDB1, BOP1, HNRNPA3, PAK3, SECISBP2L, EPB41L1, SRSF3, SLC4A4, RASGRF1, CEP131, CHERP, PIP5K1C, LEMD2, PRKDC, TPPP, PAK4, AKAP12, CRYBG3, NUMB, ZNF638,
PPP1R3E, SGO1, RPP38, TRPC1, GABRB3, SH3BP4, DEPTOR, PLEKHO1, STON2, GNA13, BRD1, BMPER, MCRIP1, MOB1A, PDE3A, H2AC6, UCKL1, ILDR1, ACO1, DVL3, MDFI, PIKFYVE, GPR15, MAP3K2, PRKD1,
BCL7C, IFI16, SOX9, CA9, PDXDC1, HMGB1, GRIK1, CDK18, PXN, YWHAZ, ARHGEF7, NADK, EP400, CLK3, ADD1, MYO7B, UNC45A, SYNE2, CDCA5, PHF3, LYST, SEPTIN2, PANK2, SLC66A2, SLC45A4,
CASKIN2, RAB4A, KLF10, STK38L, NCF4, DGKZ, BRAF, KPNA3, DLG1, CLCN3, CAMSAP3, SF1, CDR2L, RBM34, DRD2, KCNC4, PKD2, REV3L, ZNF212, PLEK2, H3C2, CAPN1, EPB41L3, TWIST1, SUCO,
AHR, HLA-A, SMCHD1, TACSTD2, CENPA, OBSCN, CDCA7, ZFP91, STK38, SCAF4, AEBP2, H3C4, ARHGEF17, ALKBH5, GNA15, CT83, ZFP36L1, FNBP1, KIAA0930, KIT, ARHGAP35, NDE1, MKNK2, OXR1, KLC2,
FAM47A, RASGRP3, ENDOG, TERT, SCAF1, PRKD3, WDR62, YWHAB, KCNJ16, CHEK2, DOCK8, KCTD10, FHOD3, PLEKHA3, GSK3B, H3C7, DAXX, USP35, TRA2B, ADGRG2, SETD2, CDKN1B, CDK17, CACNG2, PFKP,
ETV1, ARK2N, TANC1, PELI1, KCNQ5, GATA1, UBR5, SRRM2, STAR, NF1, ARHGEF2, GAS7, RAPH1, GPKOW, FARP2, NPHP4, RGS18, SPECC1L, DNPEP, NLGN4X, ABHD15, PRKAG2, GIPC1, EFCAB14, KDM1A,
SRBD1, NUMBL, SLA, KCNJ8, KCNK12, TACC1, SP100, PIM1, SLC1A3, AKAP6, TJP3, DR1, LATS2, CDC27, BCL11B, H1-4, CAPN2, RASSF1, EI24, TP53BP1, HUWE1, NKTR, ROCK2, H3C3, RAP1GAP2,
NCF1, FOXO1, MYBL2, ATOSB, ARHGAP19, PLCL2, ERRFI1, CIC, MYBPC3, RBM15B, ARHGEF5, LMNA, MIDEAS, UTP20, CACNA1C, BAD, RGS10, RPL28, MITF, CPSF7, NUP133, RSRC2, FGF1, CLASP1, CNOT12,
ZMYM4, MLXIPL, TNRC6B, LIX1L, TP53RK, EIF2AK2, POLR3D, EIF3E, MICALL1, EPB41L4B, RHBDF1, ZDHHC5, VCP, FHOD1, WDR37, PLCG2, AGAP3, GRK2, RRAD, CD74, EAPP, PRKCH, RACGAP1, F11R, DONSON,
TRPS1, WDR81, PTK2, LBR, EZR, LAD1, PHF14, TACC2, CKAP2, PHC2, ZFYVE26, RBM12, ETHE1, CFTR, PEG3, MYO1F, IQGAP3, RASA1, ZC3HAV1, MPRIP, HNRNPA1, KCNJ12, HMGN5, CDC42BPA, KCNMB4,
CEP128, UHRF1, PEBP1, ARAF, SH2B1, SYNE4, BORA, PTPRB, KIR3DL1, PHACTR4, BRCA1, BLTP2, KANK3, NUP93, HPS5, HYCC2, COBLL1, SHC1, ARL6IP4, SLC9A5, SRSF8, MOB1B, CABLES2, FRK, WDR13,
REEP4, PRPF38B, HSD17B11, ELF1, CCDC6, INCENP, SLAIN2, KAT5, KCNQ2, SUPT16H, ZCCHC17, PLEKHG3, HELLS, ACAP1, H3C1, SENP1, BAHD1, WNK2, RND3, EPB41L2, PLD1, SLC39A7, VDR, SRF, RPS3A,
PPP1R8, CTDSPL2, ARVCF, ARHGAP23, ATP8B1, MYO18A, PNPLA6, LLGL1, MEX3C, RNF111, TRPM8, ROCK1, TTC39B, MORC3, PDE12, MTUS1, STK11, DAPP1, PDE4D, CDCA7L, ZC3H11A, SLC8B1, PLEKHN1, BYSL, ERBB2,
RPS27L, S1PR4, SGCB, H3C12, LMBRD2, PRRT3, ATR, NFATC4, DOCK7, RBSN, ABCB1, ZZEF1, CORO1B, MCM4, NR1H4, HRH1, MOB3A, TCEAL1, MTMR10, ZNF318, BNC1, EDNRA, ZC3H13, TCF3, FBXW7,
PTPN12, RAB25, UBE2O, TRA2A, PA2G4, LIMA1, PALS2, PLEC, CDC25A, NUFIP2, REPS1, FHDC1, DLGAP4, RARA, DMXL1, FOXP3, PKP1, FCER2, RDX, CHRM1, PLK1, RBM17, PHF2, SRSF1, OSBPL3,
MSN, H3C10, GABRB1, NKX3-1, LSM6, FTSJ3, HEXIM1, PTPN6, FGF2, SASH3, NSD1, IRF2BP2, DUOX1, SLC9A1, RALA, DDX39A, BTK, DCUN1D5, PTPN22, LIMK2, NEDD4, H2BC3, RASAL2, H2AC19, ATF1,
AMPD2, MYBPC2, CDK13, KIF13A, PITPNA, TRPA1, ADRB1, NOTCH4, SRSF9, CLK4, PML, DGAT1, SBSPON, NHSL1, KHDRBS1, SACK1E, YJU2B, BCCIP, FAM219A, NCOR2, YWHAG, DDX5, IRS1, ANLN, CLOCK,
BIRC6, CCDC8, KRTCAP3, GTSE1, MAP4K3, PPP1R16B, ATRX, H3C11, HMGN1, SLC18B1, SH3RF2, IRAG2, KCNAB1, PNPO, SLX9, PIK3AP1, FNIP1, NCAPD3, PDE4C, MEPCE, RAB40C, JPH1, BLVRA, LIMCH1, MSH6,
HPS3, OSBPL5, PPP1R12C, PFKFB2, SH3PXD2A, DSP, MLPH, PLEKHA5, GEM, NGFR, NOP58, MAP4K2, P3H3, ZBTB44, RSRC1, ALYREF, AKAP13, PSEN1, IRF2BPL, SRC, CASKIN1, ERN1, PPP1R3G, MCOLN1, RALBP1,
CDCA8, ATP2C1, TRPV6, CEP170, IFRD1, DPYSL5, PRKCD, LTF, CHKB, CDKN1A, HPSE, WNK1, EHD2, APOBEC3B, NHERF1, BUD23, NHS, MYOF, NKAP, JADE3, HOXA9, DENND6A, HECW1, NDUFB10, FMNL3,
SETD1A, KIF2C, RHBDF2, SRSF2, CAMK2A, SCARF2, NOP2, AKTIP, PPM1H, HDAC6, LLGL2, MTF2, CACNA1B, RALGAPB, ADGRG7, KIF2A, TBC1D1, ARHGAP10, BDP1, SLA2, MAGI3, KIF23, HNRNPK, TRAF2, GANAB,
CDC25B, NEXN, KIAA1671, MCM2, ABR, HBP1, RASAL3, NCK1, BNIP3, SEMA6A, AHNAK2, TTN, PLPP6, MAGED2, DUSP11, AGAP2, NUMA1, MLF2, THRAP3, CHN2, PCDH7, PCF11, FMNL2, EIF4A3, SRSF6,
MACF1, HTT, NEO1, FGG, DEPDC5, PRRC2A, AMPH, CEP41, AURKB, DLC1, GRK4, CAMSAP2, GMNN, FOXG1, GJA1, CAMK2G, STX7, ANK3, HERC1, TPR, KIF4A, SLC4A1, RAPGEF2, RBM39, NUSAP1,
PPP1R10, TRPV1, NOX5, IGF2BP3, KIF3A, JMJD6, PATJ, RALB, NF2, RPS6KB2, TICRR, RICTOR, PFAS, PDGFRA, GATA2, CDK12, YY1, GNAZ, USP54, JUP, GPRIN1, MSX2, RUNDC3A, GTF3C1, NECTIN4,
DGKG, CREBBP, RPL15, MARCKS, ARHGAP21, REM2, NUP98, PIP5K1A, CRACR2B, DAPK3, COIL, NHSL3, NPM1, SEPTIN9, BAIAP2L2, PHLDB1, PACSIN2, SRSF4, SLC6A15, KRAS, SPN, PIGB, REEP3, MDC1, P2RY2,
KNL1, KCNK3, PTGDR2, ZC3H11B, CHD1, HNRNPL, RBL2, RERE, EIF4B, DOCK6, RBM8A, PRKD2, STX5, KRI1, CRYBG1, RPS6, SELL, S1PR1, KIF1C, EPB41, NFKB2, CPAP, SVIL, PYGB, CREB1,
WDR11, BORCS6, SLC14A2, E2F1, LARP4B, SYT6, CBX4, CASR, CCPG1, RAPGEF6, TGFB1I1, YBX3, PRM1, FRMD4B, DSN1, KMT2A, CNP, KCNAB2, FERMT3, PRP4K, ESR2, PARP10, GYS1, CDC42BPB, SRSF5,
ESR1, MAP4K1, VPS13D, CDCA2, TRIM17, AKAP5, GIT2, TTF1, PIANP, CYTH2, MAPKAP1, KCNK9, MKI67, WNK4, TFAP2A, ARHGEF18, METAP2, TBC1D10B, AQP9, TOR4A, INO80C, PDE4B, KIF27, ADD3, GRIA1,
SRRM1, PPHLN1, DENND4C, C2CD2L, PTPN14, NOXA1, DNTTIP1, SLC12A5, PLXNB1, DPYSL2, AATF, TCF20, GLUL, GATA3, PRM2, PRICKLE3, IL2RA, PIN1, DDA1, MYL9, EHD4, TRPC6, RBM15, CLCN2, MAP3K11,
CAMK2D, DEF6, SPNS1, H1-10, CNN1, RSBN1, TDRP, ADRA1A, LIMD2, CDK11A, IL1A, ADRB2, THOC5, NUCKS1, PALLD, MMP14, TPX2, NR2F6, H2AC18, DCLRE1C, KCNH2, CASP6, NOP56, EIF4G1, PDE3B,
CRTC1, SON, SCAF11, FASN, TACC3, GATA4, OSBPL10, ADCY5, FRYL, DENND1C, PDE4A, SFPQ, CDC42EP4, RARG, PPP1R13L, EPS8L1, PHIP, CCDC120, ADD2, ACIN1, WIPF2, CTNNB1, NFIC, BTBD7, FOSL2,
RBBP6, VRK1, RIN2, PPFIA1, EGFR, NOLC1, TNNI3, CLK2, TLR5, NOC2L, IRAG1, PKP4, KIN, ILF3, FXYD1, ZNF407, MYOD1, SLC18A2, H3C8, MYCT1, ARHGAP11A, ARHGAP22, PLXDC2, GUCA1B, NFATC1,
MCU, TAF15, ARRB1, VTN, BAG6, GPATCH8, ARHGAP39, MTCL2, KCNN2, SF3B1, TNFRSF1A, PITPNB, MTMR14, ETV5, GMIP, CASP9, NCAPH, SYTL1, PPP2R5D, SYNPO2, BEST1, ZNF687, ZZZ3, RPS27, H2AC21,
NSMCE4A, MARCKSL1, ATP10B, RNF217, ZNF609, KRT18, EPS8L2, RSL1D1, UTP15, SSTR5, NSD2, SRSF10, CEP170B, RPTOR, DOCK10, NLRP3, CDK11B, PPP1R12A, KIF13B, DGKD, H3C6, USP24, VHL, IGFBP1, RNF123,
MRE11, BICD1, LARP1, TP53, TAF2, MYO1E, GNS, CCDC88B, TUSC2, ASH1L, APC, MSANTD4, STK39, ARHGAP9, AKAP9, MISP3, SRSF7, ORAI1, NFKBIA, PCM1, GATA6, HEATR3, DES, ANKRD33B, TMC6,
RIPOR2, TTK, IL16, USP13, STRN4, PIMREG, EMSY, SNAI2, BCL2L11, PLEK, GRN, PPARGC1A, CYTH1, KIF20A, NR1I3, H2AX, GRIN1, PARP4, PIK3CG, GRK7

Kinase: PKCI (protein kinase C iota)
